cell wall thickening
Arabidopsis thaliana, Gene Ontology annotations

A type of cell wall modification in which the cell wall is reinforced and made thicker.

Identifier: GO:0052386
Parent terms: is a cell wall modification
Child terms with annotated genes: defense response by cell wall thickening (16); callose deposition in cell wall (32)
Aspect: biological process
Evidence codes: IBA biological aspect of ancestor; IMP mutant phenotype

Genes annotated directly (2):
- PARVUS (Nucleotide-diphospho-sugar transferases superfamily protein): acts upstream of or within, IMP PMID:17991630 | involved in, IBA
- PPa2 (pyrophosphorylase 2): acts upstream of or within, IMP PMID:29691313

Shown not to apply (3):
- CESA4 (cellulose synthase A4): involved in, IMP PMID:20377682
- IRX1 (cellulose synthase family protein): involved in, IMP PMID:20377682
- IRX3 (Cellulose synthase family protein): involved in, IMP PMID:20377682

Further genes annotated to more specific terms (32):
- FLS2
- CYP79B3 (cytochrome P450, family 79, subfamily B, polypeptide 3)
- GSH1 (glutamate-cysteine ligase)
- GSL8 (glucan synthase-like 8)
- SWEET8 (Nodulin MtN3 family protein)
- GSL05 (glucan synthase-like 5)
- AT2G31220 (basic helix-loop-helix (bHLH) DNA-binding superfamily protein)
- CAD1
- ETR1 (Signal transduction histidine kinase, hybrid-type, ethylene sensor)
- CYP79B2 (cytochrome P450, family 79, subfamily B, polypeptide 2)
- E13L3 (glucan endo-1,3-beta-glucosidase-like protein 3)
- CYP81F2 (cytochrome P450, family 81, subfamily F, polypeptide 2)
- SWEET13 (Nodulin MtN3 family protein)
- PDCB1 (plasmodesmata callose-binding protein 1)
- UGT74B1 (UDP-glucosyl transferase 74B1)
- UGP2 (UDP-glucose pyrophosphorylase 2)
- VTC2 (GDP-L-galactose phosphorylase 1)
- SRF3 (STRUBBELIG-receptor family 3)
- MYB51 (myb domain protein 51)
- EIN2 (NRAMP metal ion transporter family protein)
- ARF17 (auxin response factor 17)
- AT1G34350 (Tmem18)
- UGP1 (UDP-GLUCOSE PYROPHOSPHORYLASE 1)
- CYP83B1 (cytochrome P450, family 83, subfamily B, polypeptide 1)
- NOXY2 (uncharacterized protein)
- AT2G31210 (basic helix-loop-helix (bHLH) DNA-binding superfamily protein)
- PEN3
- PDCB3 (plasmodesmata callose-binding protein 3)
- TSA1
- GSL10 (glucan synthase-like 10)
- PEN2
- AT1G06170 (basic helix-loop-helix (bHLH) DNA-binding superfamily protein)
